lysophospholipase C activity
Mus musculus, Gene Ontology annotations

Hydrolysis of a lysoglycerophospholipid at the first phosphodiester bond between the phosphate and glycerol.

Identifier: GO:0140324
Parent terms: is a C-type glycerophospholipase activity
Aspect: molecular function
Evidence codes: IEA electronic annotation; ISO sequence orthology; ISS sequence or structural similarity

Genes annotated directly (3):
- Gdpd2 (glycerophosphodiester phosphodiesterase domain containing 2): enables, ISS; IEA; ISO
- Plcg1 (phospholipase C, gamma 1): enables, ISS; ISO
- Plch1 (phospholipase C, eta 1): enables, ISO PMID:15702972
